# platelet morphogenesis

Organism: Macaca mulatta
Source: Gene Ontology annotations
Aspect: biological process
Evidence codes: IEA electronic annotation

Generation and organization of a platelet, a non-nucleated disk-shaped cell formed by extrusion from megakaryocytes, found in the blood of all mammals, and mainly involved in blood coagulation.

Genes annotated directly (2):
- ACTN1 (actinin alpha 1): involved in, IEA
- BAP1 (BRCA1 associated deubiquitinase 1): involved in, IEA

Further genes annotated to more specific terms (9):
- MYH9 (myosin heavy chain 9)
- TUBB1 (tubulin beta 1 class VI)
- WDR1 (WD repeat domain 1)
- CLEC1B (C-type lectin domain family 1 member B)
- CDC20 (cell division cycle 20)
- PTPRJ (protein tyrosine phosphatase receptor type J)
- NBEAL2 (neurobeachin like 2)
- GATA1 (GATA binding protein 1)
- ZFPM1 (zinc finger protein, FOG family member 1)

Identifier: GO:0036344
Parent terms: is a cell morphogenesis
Child terms with annotated genes: platelet formation (10)
